Organism: Homo sapiens
Source: miEAA, miRPathDB GO Biological process mature

microRNAs (2):
hsa-miR-186-5p, hsa-miR-138-5p

microRNA set: protein localization to nucleolus
